stabilization of membrane potential
Homo sapiens, Harmonizome dataset GO Biological Process Annotations 2023

The accomplishment of a non-fluctuating membrane potential, the electric potential existing across any membrane arising from charges in the membrane itself and from the charges present in the media on either side of the membrane. (Gene Ontology, GO_0030322)

Link: http://amigo.geneontology.org/amigo/term/GO_0030322
Set type: biological process
Association: gene-biological process associations from curated gene annotations
Measurement: association by literature curation

Genes (17):
CHCHD10 KCNK1 KCNK10 KCNK12 KCNK13 KCNK15 KCNK16 KCNK17 KCNK18 KCNK2 KCNK3 KCNK4 KCNK5 KCNK6 KCNK7 KCNK9 KCNN4
